# TMED4

Organism: Homo sapiens
Source: miEAA, miRTarBase mature

microRNAs (119):
hsa-let-7a-5p, hsa-let-7b-5p, hsa-let-7c-5p, hsa-let-7d-5p, hsa-let-7e-5p, hsa-let-7f-5p, hsa-let-7g-5p, hsa-let-7i-5p, hsa-miR-100-5p, hsa-miR-10a-5p, hsa-miR-10b-5p, hsa-miR-1247-3p, hsa-miR-1252-3p, hsa-miR-1257, hsa-miR-140-5p, hsa-miR-142-3p, hsa-miR-15b-3p, hsa-miR-181a-5p, hsa-miR-1827, hsa-miR-183-5p, hsa-miR-1910-3p, hsa-miR-202-3p, hsa-miR-203b-5p, hsa-miR-2110, hsa-miR-22-3p,
hsa-miR-2467-3p, hsa-miR-2681-3p, hsa-miR-28-5p, hsa-miR-3139, hsa-miR-3144-5p, hsa-miR-3150a-3p, hsa-miR-3189-3p, hsa-miR-3191-3p, hsa-miR-3202, hsa-miR-323a-5p, hsa-miR-339-5p, hsa-miR-3612, hsa-miR-3646, hsa-miR-3664-3p, hsa-miR-377-5p, hsa-miR-4252, hsa-miR-4257, hsa-miR-4455, hsa-miR-4458, hsa-miR-4460, hsa-miR-4463, hsa-miR-4476, hsa-miR-4494, hsa-miR-4499, hsa-miR-4500,
hsa-miR-4501, hsa-miR-450a-2-3p, hsa-miR-4524a-3p, hsa-miR-4524b-3p, hsa-miR-455-3p, hsa-miR-4652-5p, hsa-miR-4653-3p, hsa-miR-4659a-5p, hsa-miR-4659b-5p, hsa-miR-4662a-5p, hsa-miR-4684-5p, hsa-miR-4722-5p, hsa-miR-4768-3p, hsa-miR-4769-3p, hsa-miR-4793-3p, hsa-miR-508-5p, hsa-miR-510-5p, hsa-miR-512-5p, hsa-miR-541-3p, hsa-miR-548c-3p, hsa-miR-548g-3p, hsa-miR-5571-3p, hsa-miR-558, hsa-miR-564, hsa-miR-5690,
hsa-miR-5694, hsa-miR-579-3p, hsa-miR-593-3p, hsa-miR-593-5p, hsa-miR-6073, hsa-miR-6086, hsa-miR-609, hsa-miR-6124, hsa-miR-624-5p, hsa-miR-6499-3p, hsa-miR-650, hsa-miR-6511a-5p, hsa-miR-6512-3p, hsa-miR-6516-5p, hsa-miR-654-5p, hsa-miR-664b-3p, hsa-miR-6718-5p, hsa-miR-6720-5p, hsa-miR-6732-3p, hsa-miR-6748-5p, hsa-miR-6763-5p, hsa-miR-6769a-5p, hsa-miR-6769b-5p, hsa-miR-6772-5p, hsa-miR-6804-3p,
hsa-miR-6807-5p, hsa-miR-6808-5p, hsa-miR-6810-5p, hsa-miR-6817-5p, hsa-miR-6818-3p, hsa-miR-6823-5p, hsa-miR-6849-3p, hsa-miR-6857-5p, hsa-miR-6871-5p, hsa-miR-6876-5p, hsa-miR-6893-5p, hsa-miR-6895-3p, hsa-miR-708-5p, hsa-miR-766-3p, hsa-miR-7703, hsa-miR-873-3p, hsa-miR-92a-2-5p, hsa-miR-940, hsa-miR-98-5p
